GO term: protein import into peroxisome matrix
Species: Xenopus tropicalis
Database: Gene Ontology annotations
Description: The import of proteins into the peroxisomal matrix. A peroxisome targeting signal (PTS) binds to a soluble receptor protein in the cytosol, and the resulting complex then binds to a receptor protein in the peroxisome membrane and is imported. The cargo protein is then released into the peroxisome matrix.
Identifier: GO:0016558
Synonyms: peroxisome matrix protein import; protein transport to peroxisome matrix
Parent terms: is a peroxisomal membrane transport; is a protein transmembrane import into intracellular organelle; is a protein localization to peroxisome; is a establishment of protein localization to peroxisome
Child terms with annotated genes: protein import into peroxisome matrix, docking (4); protein import into peroxisome matrix, translocation (2)
Aspect: biological process
Evidence codes: IBA biological aspect of ancestor; IEA electronic annotation

Genes annotated directly (8):
- lonp2 (lon peptidase 2, peroxisomal): acts upstream of or within, IEA
- pex1 (peroxisomal biogenesis factor 1): involved in, IBA
- pex10 (peroxisomal biogenesis factor 10): acts upstream of or within, IEA | involved in, IBA
- pex12 (peroxisomal biogenesis factor 12): acts upstream of or within, IEA | involved in, IBA
- pex2 (peroxisomal biogenesis factor 2): acts upstream of or within, IEA
- pex26 (peroxisomal biogenesis factor 26): involved in, IBA
- pex6 (peroxisomal biogenesis factor 6): involved in, IBA
- pex7 (peroxisomal biogenesis factor 7): acts upstream of or within, IEA

Further genes annotated to more specific terms (4):
pex13, pex14, pex5, pex5l
